Organism: Canis lupus familiaris
Source: Gene Ontology annotations
Aspect: biological process
Evidence codes: IEA electronic annotation

Genes annotated directly (1):
- MTHFD1L (methylenetetrahydrofolate dehydrogenase (NADP+ dependent) 1 like): involved in, IEA

Further genes annotated to more specific terms (1):
- SHMT2 (serine hydroxymethyltransferase 2)

GO term: formate metabolic process
The chemical reactions and pathways involving formate, also known as methanoate, the anion HCOO- derived from methanoic (formic) acid.
Identifier: GO:0015942
Synonyms: formate metabolism
Parent terms: is a monocarboxylic acid metabolic process
Child terms with annotated genes: formate biosynthetic process (2)
